Organism: Macaca mulatta
Source: Gene Ontology annotations
Aspect: biological process
Evidence codes: IEA electronic annotation

Genes annotated directly (1):
- KCNK13 (potassium two pore domain channel subfamily K member 13): involved in, IEA

GO term: regulation of excitatory synapse pruning
Any process that modulates the frequency, rate or extent of excitatory synapse pruning.
Identifier: GO:1905810
Parent terms: is a regulation of synapse pruning
Regulates: regulates excitatory synapse pruning
